Organism: Danio rerio
Source: FishEnrichr library GO Biological Process GeneRIF Predicted zscore
Set type: genes predicted for the term from their co-expression with genes already linked to it

Genes (116):
mttp, hes6, pard6gb, sox11b, akap12b, her7, ddx39ab, ctcf, tjp3, lamb1a, utp25, slc16a1b, id1, apela, net1, sfrp1a, cyp26a1, cdc25b, rac1a, gpc4, fbl, foxi1, ccnd1, ezh2, chd7,
tp53, wee1, nolc1, grhl3, gspt1l, ephb4b, wls, dtl, rarab, cxadr, prpf8, sall4, hcfc1a, cers2b, sox19a, rad21a, bmp2b, ror2, dvl2, fzd7a, ctnna1, esco2, ttk, smarca4a, mthfd1b,
fgfr1a, snai1a, etv5b, ryk, smarcc1a, sae1, ruvbl2, ncaph, gna13b, mych, stm, tbxta, wnt5b, eif4ebp3l, tdgf1, smo, lama1, snu13b, hdac1, ddx27, csad, amotl2a, ssrp1a, lft1, pou5f3,
foxa3, nucleolin, wnt11, vangl2, itga5, foxh1, gata6, plrg1, cdx4, vox, nog1, smad5, uhrf1, her1, metap2b, cad, sp5l, gbx1, efnb2b, krt8, slc43a1a, ajuba, racgap1, pip5k1aa, elavl1a,
fgf3, dld, ybx1, igf2bp1, cdt1, ccne1, etv4, panx1a, gsc, pcna, vrtn, dkc1, ism1, alcamb, ctnnb2, arf1

Set: morphogenesis of an epithelial sheet (GO:0002011)
